GO0048489 synaptic vesicle transport
Rattus norvegicus, miEAA, miRWalk GO mature

microRNAs (1):
- rno-miR-494-3p
